# B cell chemotaxis

Organism: Homo sapiens
Source: Gene Ontology annotations
Aspect: biological process
Evidence codes: IDA direct assay; IEA electronic annotation; ISS sequence or structural similarity; TAS traceable author statement

The directed movement of a B cell guided by a specific chemical concentration gradient. Movement may be towards a higher concentration (positive chemotaxis) or towards a lower concentration (negative chemotaxis).

Genes annotated directly (6):
- HSD3B7 (hydroxy-delta-5-steroid dehydrogenase, 3 beta- and steroid delta-isomerase 7): involved in, ISS; IEA
- CXCL13 (C-X-C motif chemokine ligand 13): involved in, IDA PMID:9463416
- CH25H (cholesterol 25-hydroxylase): involved in, ISS; IEA
- CYP7B1 (cytochrome P450 family 7 subfamily B member 1): involved in, ISS; IEA
- GAS6 (growth arrest specific 6): involved in, IDA PMID:19922767
- PIK3CD (phosphatidylinositol-4,5-bisphosphate 3-kinase catalytic subunit delta): involved in, TAS PMID:20940048

Identifier: GO:0035754
Parent terms: is a lymphocyte chemotaxis
